# glutamate receptor activity

Organism: Rattus norvegicus
Source: Gene Ontology annotations
Aspect: molecular function
Evidence codes: IBA biological aspect of ancestor; IDA direct assay; IEA electronic annotation; IMP mutant phenotype; ISO sequence orthology; ISS sequence or structural similarity; TAS traceable author statement

Combining with glutamate and transmitting the signal from one side of the membrane to the other to initiate a change in cell activity.

Genes annotated directly (13):
- Grik2 (glutamate ionotropic receptor kainate type subunit 2): enables, IDA PMID:10627597
- Grik3 (glutamate ionotropic receptor kainate type subunit 3): enables, IDA PMID:9390526
- Grik5 (glutamate ionotropic receptor kainate type subunit 5): enables, IDA PMID:10627597
- Grin3a (glutamate ionotropic receptor NMDA type subunit 3A): enables, IBA
- Grin3b (glutamate ionotropic receptor NMDA type subunit 3B): enables, IBA
- Grm1 (glutamate metabotropic receptor 1): enables, TAS PMID:12514201; ISS; ISO
- Grm2 (glutamate metabotropic receptor 2): enables, IEA; ISO
- Grm4 (glutamate metabotropic receptor 4): enables, ISS; ISO
- Grm5 (glutamate metabotropic receptor 5): enables, IMP PMID:1320017; ISS; IEA; ISO
- Grm6 (glutamate metabotropic receptor 6): enables, ISS; IEA; ISO
- Grm7 (glutamate metabotropic receptor 7): enables, ISO
- Grm8 (glutamate metabotropic receptor 8): enables, ISS; ISO
- Lrrc15 (leucine rich repeat containing 15): enables, TAS PMID:12514201; ISO

Further genes annotated to more specific terms (14):
Gria1, Gria2, Gria3, Gria4, Grid1, Grid2, Grik1, Grik4, Grin1, Grin2a, Grin2b, Grin2c, Grin2d, Grm3

Identifier: GO:0008066
Parent terms: is a transmembrane signaling receptor activity
Child terms with annotated genes: glutamate-gated receptor activity (18); G protein-coupled glutamate receptor activity (9)
